Relations of Homo sapiens CRYGN in curated interaction databases, through Pathway Commons

CRYGN interacts with ALOX12B (BioGRID) [PMID 33961781]; CKM (BioGRID) [PMID 33961781]; CST1 (BioGRID) [PMID 33961781]; CST2 (BioGRID) [PMID 33961781]; CST4 (BioGRID) [PMID 33961781]; DUSP3 (BioGRID) [PMID 33961781]; PIGR (BioGRID) [PMID 33961781]; PPIA (BioGRID) [PMID 33961781]; PPIB (BioGRID) [PMID 33961781]; RIGI (BioGRID) [PMID 32513696]; ZG16B (BioGRID) [PMID 33961781].